Organism: Rattus norvegicus
Source: Gene Ontology annotations
Aspect: biological process
Evidence codes: IEA electronic annotation; ISO sequence orthology

Genes annotated directly (2):
- Ednrb (endothelin receptor type B): involved in, IEA; ISO
- Scnn1b (sodium channel epithelial 1 subunit beta): acts upstream of or within, ISO

Further genes annotated to more specific terms (5):
- Cacna1h (calcium voltage-gated channel subunit alpha1 H)
- Cyp11b1 (cytochrome P450, family 11, subfamily b, polypeptide 1)
- Cyp11b2 (cytochrome P450, family 11, subfamily b, polypeptide 2)
- Cyp11b2l1 (cytochrome P450, family 11, subfamily b, polypeptide 2 like 1)
- Cyp11b3 (cytochrome P450, family 11, subfamily b, polypeptide 3)

GO term: aldosterone metabolic process
The chemical reactions and pathways involving aldosterone, a corticosteroid hormone that is produced by the zona glomerulosa of the adrenal cortex and regulates salt (sodium and potassium) and water balance.
Identifier: GO:0032341
Synonyms: aldosterone metabolism
Parent terms: is a aldehyde metabolic process; is a C21-steroid hormone metabolic process; is a mineralocorticoid metabolic process; is a primary alcohol metabolic process; is a ketone metabolic process; is a olefinic compound metabolic process
Child terms with annotated genes: aldosterone biosynthetic process (5)
